Relations of Homo sapiens ADGRE5 in MSigDB transcription factor motif sets, through Pathway Commons

ADGRE5 has its expression controlled by PAX4.